# Memory T cell, Intrahepatic cholangio

Organism: Homo sapiens
Source: CellMarker 2.0
Tissue: Intrahepatic cholangio
Condition: normal

Marker genes (1):
- CD45RO: experiment (PMID 31875970)

Cell Ontology: CL:0000813
Papers: Identification of Four Immune Subtypes Characterized by Distinct Composition and Functions of Tumor Microenvironment in Intrahepatic Cholangiocarcinoma. Hepatology (Baltimore, Md.) 2019 (PMID 31875970)
